microRNA set: diphosphate metabolic process (GO:0071344)
Species: Homo sapiens
Database: miEAA, GO Annotations indirect mature

microRNAs (2):
- hsa-miR-1-3p
- hsa-miR-193b-3p
